Organism: Homo sapiens
Source: Probes & Drugs

Targets (6):
- DRD2 (dopamine receptor D2): biochemical pActivity 7.03; cellular pActivity 7.06
- DRD3 (dopamine receptor D3): antagonist; biochemical pActivity 9.2; cellular pActivity 8.91
- DRD4 (dopamine receptor D4): biochemical pActivity 6.43; cellular pActivity 6.34
- HTR1A (5-hydroxytryptamine receptor 1A): biochemical pActivity 7.07
- HTR2A (5-hydroxytryptamine receptor 2A): biochemical pActivity 7.21
- HTR2C (5-hydroxytryptamine receptor 2C): biochemical pActivity 7.33

Compound: PG01037
